Structure: mesenchymal layer of pelvic urethra of female
Species: Mus musculus
Database: Alliance of Genome Resources curated wild-type expression
Description: The mesenchymal layer of pelvic urethra of female (mlplur) (TS:23-TS:28) is located between the epithelium and muscle layers. Contains smooth muscle cells and mesenchymal/fibroblastic/stromal cells, blood vessels and nerves and mesenchymal pads of female (TS:25-TS:27). Subdivided from TS:23-TS:28 into dorsal and ventral. Subdivided from TS:25-TS:28, into lamina propria, muscularis mucosa and submucosa.
Identifier: EMAPA:28765
Parent terms: is a female lower urogenital tract mesenchyme; part of pelvic urethra of female
Child terms with annotated genes: mesenchymal layer of ventral pelvic urethra of female (56); mesenchymal layer of dorsal pelvic urethra of female (50); mesenchymal pad of pelvic urethra of female (31); lamina propria of pelvic urethra of female (49); muscularis mucosa of pelvic urethra of female (35); submucosa of pelvic urethra of female (40)
Aspect: anatomical structure

Genes expressed here (182):
- Acta2: (TS25, RT-PCR) PMID:23087175; (TS25, RNA in situ)
- Actg2: (TS25, RNA in situ)
- Adgre1: (TS25, RNA in situ)
- Afdn: (TS23, RNA in situ)
- Ahr: (TS23, RNA in situ)
- Aicda: (TS28, RNA in situ) PMID:23920106; (TS25, RNA in situ) PMID:23920106
- Aip: (TS23, RNA in situ)
- Aldh1a2 (aldehyde dehydrogenase family 1, subfamily A2): (TS23, RNA in situ)
- Atf2: (TS23, RNA in situ)
- Atf4: (TS23, RNA in situ)
- Axin2 (axin 2): (TS25, RNA in situ); (TS23, RNA in situ)
- Bambi: (TS23, RNA in situ)
- Bfar: (TS23, RNA in situ)
- Birc6: (TS23, RNA in situ)
- Bmp2: (TS25, RNA in situ)
- Brd3: (TS23, RNA in situ)
- Brd9: (TS23, RNA in situ)
- Btf3: (TS23, RNA in situ)
- Cd44: (TS25, RNA in situ); (TS27, RNA in situ)
- Cers5 (ceramide synthase 5): (TS23, RNA in situ)
- Chd2: (TS25, RNA in situ) PMID:23920106
- Cic: (TS23, RNA in situ)
- Cops3: (TS23, RNA in situ)
- Crabp1: (TS25, RNA in situ)
- Crip2: (TS23, RNA in situ)
- Cux2: (TS23, RNA in situ)
- Ddr2: (TS25, RNA in situ)
- Dido1: (TS23, RNA in situ)
- Dnmt1: (TS27, RNA in situ); (TS24, RNA in situ); 2 more
- Dnmt3a (DNA methyltransferase 3A): (TS24, RNA in situ); (TS23, RNA in situ); 3 more
- Dnmt3b: (TS24, RNA in situ); (TS25, RNA in situ) PMID:23920106; 2 more
- Dpf1: (TS23, RNA in situ)
- Dpf3: (TS23, RNA in situ)
- E2f6: (TS23, RNA in situ)
- Eaf2: (TS25, RNA in situ)
- Ebf3: (TS25, RNA in situ)
- Eea1: (TS23, RNA in situ)
- Efnb2: (TS25, RNA in situ)
- Eif4h: (TS23, RNA in situ)
- Elf3: (TS25, RNA in situ)
- Epas1: (TS23, RNA in situ); (TS23, RNA in situ) PMID:22988430
- Epha3: (TS25, RNA in situ)
- Epha4: (TS25, RNA in situ)
- Esrrg (estrogen-related receptor gamma): (TS23, RNA in situ)
- Ets1: (TS25, RNA in situ)
- Ets2: (TS23, RNA in situ)
- Etv1: (TS25, RNA in situ)
- Fblim1: (TS23, RNA in situ)
- Fgf10: (TS25, RNA in situ)
- Fgf9: (TS25, RNA in situ)
- Foxc2: (TS23, RNA in situ)
- Foxf1: (TS25, RNA in situ)
- Foxk1: (TS23, RNA in situ)
- Foxp4: (TS23, RNA in situ)
- Frzb: (TS25, RNA in situ)
- Fut9: (TS23, RNA in situ)
- Fzd7: (TS25, RNA in situ)
- Gata2: (TS25, RNA in situ); (TS25, RNA in situ) PMID:21905163; 1 more
- Gmeb1: (TS23, RNA in situ)
- Gtf2a1: (TS23, RNA in situ)
- Gtf3c1: (TS23, RNA in situ)
- Heyl: (TS23, RNA in situ)
- Hic1: (TS23, RNA in situ)
- Hic2: (TS23, RNA in situ)
- Hivep1: (TS23, RNA in situ)
- Hivep2: (TS23, RNA in situ)
- Hmbox1 (homeobox containing 1): (TS23, RNA in situ)
- Hmgb1: (TS23, RNA in situ)
- Hmgb2: (TS23, RNA in situ)
- Hmgxb3: (TS23, RNA in situ)
- Hoxc9: (TS23, RNA in situ)
- Hoxd12: (TS23, RNA in situ)
- Hoxd13: (TS23, RNA in situ)
- Ilf3: (TS25, RNA in situ)
- Isl1: (TS23, RNA in situ)
- Itga4: (TS25, RNA in situ)
- Jag1 (jagged 1): (TS25, RNA in situ)
- Kdm1a: (TS24, RNA in situ); (TS23, RNA in situ); 1 more
- Kdm4a: (TS23, RNA in situ)
- Kdr (kinase insert domain protein receptor): (TS25, RNA in situ)
- Kif1b: (TS23, RNA in situ)
- Kit: (TS25, RNA in situ)
- Klf7: (TS23, RNA in situ)
- Kmt2c: (TS23, RNA in situ)
- Krt14: (TS25, RT-PCR) PMID:23087175
- Ldb3: (TS23, RNA in situ)
- Lef1: (TS25, RNA in situ)
- Maff: (TS23, RNA in situ)
- Mbd2: (TS25, RNA in situ)
- Mbd4: (TS25, RNA in situ) PMID:23920106
- Mcrs1: (TS23, RNA in situ)
- Mef2c: (TS23, RNA in situ)
- Mef2d: (TS23, RNA in situ)
- Mif: (TS25, RNA in situ)
- Mlh1 (mutL homolog 1): (TS25, RNA in situ) PMID:23920106; (TS28, RNA in situ) PMID:23920106
- Mxd1: (TS23, RNA in situ)
- Mybl2: (TS23, RNA in situ)
- Myt1l: (TS23, RNA in situ)
- Ncoa1: (TS23, RNA in situ)
- Ncoa2: (TS23, RNA in situ)
- Ndrg2: (TS23, RNA in situ)
- Ndrg3: (TS23, RNA in situ)
- Nfe2l1: (TS23, RNA in situ)
- Nfia: (TS23, RNA in situ)
- Nfib: (TS23, RNA in situ)
- Onecut1: (TS23, RNA in situ)
- Osr2: (TS23, RNA in situ)
- Pdgfrb: (TS25, RNA in situ)
- Pelo: (TS25, RNA in situ)
- Phf14: (TS23, RNA in situ)
- Plxna1: (TS23, RNA in situ)
- Plxna2: (TS23, RNA in situ)
- Plxna3: (TS23, RNA in situ)
- Pms2: (TS25, RNA in situ) PMID:23920106; (TS28, RNA in situ) PMID:23920106
- Pogz: (TS23, RNA in situ)
- Pou3f1 (POU domain, class 3, transcription factor 1): (TS23, RNA in situ)
- Pou6f1: (TS23, RNA in situ)
- Ptk2: (TS25, RNA in situ)
- Qrich1: (TS23, RNA in situ)
- Rac1: (TS25, RNA in situ)
- Rgs5: (TS25, RNA in situ)
- Ring1: (TS23, RNA in situ)
- Rnf14: (TS23, RNA in situ)
- Rnf187: (TS25, RNA in situ); (TS23, RNA in situ)
- Ror1: (TS25, RNA in situ)
- Rspo1: (TS25, RNA in situ)
- Rspo2: (TS25, RNA in situ)
- Rspo3 (R-spondin 3): (TS25, RNA in situ)
- Rspo4: (TS25, RNA in situ)
- Rtn4: (TS23, RNA in situ)
- Scmh1: (TS25, RNA in situ)
- Sf1 (splicing factor 1): (TS23, RNA in situ)
- Six4: (TS23, RNA in situ)
- Skp1: (TS23, RNA in situ)
- Smarca4 (SWI/SNF related, matrix associated, actin dependent regulator of chromatin, subfamily a, member 4): (TS23, RNA in situ)
- Smarcd1: (TS23, RNA in situ)
- Snai1: (TS25, RNA in situ)
- Snai2: (TS25, RNA in situ)
- Sox10: (TS23, RNA in situ)
- Srd5a2: (TS25, RNA in situ)
- Srebf2: (TS23, RNA in situ)
- Stat3: (TS23, RNA in situ)
- Tacc3: (TS23, RNA in situ)
- Tbx5: (TS23, RNA in situ)
- Tcf3: (TS23, RNA in situ)
- Tcf4 (transcription factor 4): (TS23, RNA in situ)
- Tcf7: (TS23, RNA in situ)
- Tet1: (TS25, RNA in situ) PMID:23920106
- Tet2: (TS25, RNA in situ) PMID:23920106
- Tfdp1: (TS23, RNA in situ)
- Tomm6: (TS23, RNA in situ)
- Tox (thymocyte selection-associated high mobility group box): (TS23, RNA in situ)
- Trim16: (TS23, RNA in situ)
- Trim47: (TS23, RNA in situ)
- Trim8: (TS23, RNA in situ)
- Twist1 (twist basic helix-loop-helix transcription factor 1): (TS25, RNA in situ); (TS23, RNA in situ)
- Twist2: (TS25, RNA in situ); (TS24, RNA in situ)
- Usf1: (TS23, RNA in situ)
- Usf2: (TS23, RNA in situ)
- Wif1: (TS25, RT-PCR) PMID:23087175
- Wnt1: (TS25, RNA in situ) PMID:21936019
- Wnt11: (TS25, RNA in situ)
- Wnt16: (TS25, RNA in situ)
- Wnt2: (TS25, RNA in situ)
- Wnt2b: (TS25, RNA in situ)
- Wnt3a: (TS25, RNA in situ)
- Wnt4: (TS25, RNA in situ)
- Wnt5a: (TS25, RNA in situ)
- Wnt5b: (TS25, RNA in situ)
- Wnt9a: (TS25, RNA in situ)
- Wt1: (TS25, RNA in situ)
- Zbtb1: (TS23, RNA in situ)
- Zbtb22: (TS23, RNA in situ)
- Zcchc14: (TS23, RNA in situ)
- Zeb2: (TS25, RNA in situ)
- Zfp326: (TS23, RNA in situ)
- Zfp445: (TS23, RNA in situ)
- Zfp467: (TS23, RNA in situ)
- Zfp532 (zinc finger protein 532): (TS23, RNA in situ)
- Zfp64 (zinc finger protein 64): (TS23, RNA in situ)
- Zfr: (TS23, RNA in situ)
- Zmynd8: (TS23, RNA in situ)

Further genes annotated to more specific terms (9):
Apobec3 Tdg Lhx6 Apobec1 Smug1 Hoxa13 Hs6st2 Sqstm1 Six2
